PMC5928165-41467 2018 3590 MOESM7 ESM.xlsx-Data S4 RNA-seq-Supplementary Data 4 Lists Of Genes Up And Down Regulated In C EBPβ Knockdown Cells
Homo sapiens, Enrichr library Rummagene signatures

Study: PMC5928165
Set type: gene sets mined from supplementary tables of open-access papers
Resource: https://rummagene.com/

Labelled up (1636):
AAMDC, ABCC2, ABCC5, ABHD2, ABLIM1, ABLIM2, ACACA, ACACB, ACAP2, ACBD4, ACER3, ACSM3, ACVR2B, ADA, ADAM10, ADAM22, ADAT1, ADCY1, ADCY7, ADGRL3, ADRB2, AFDN, AFMID, AGAP1, AGL,
AGO2, AGO4, AGPAT5, AHI1, AHNAK, AHNAK2, AIFM2, AIP, AKAP11, AKAP13, ALDH3A1, ALDH6A1, ALG10, ALG10B, ALKBH2, ALMS1, ALPG, ALPI, ALPP, AMER1, ANAPC1, ANKHD1, ANKHD1-EIF4EBP3, ANKRD12, ANKRD17,
ANKRD26, ANKRD50, ANKRD52, ANKS3, ANO6, ANXA11, ANXA2, ANXA2P2, AOPEP, AOX1, AP3M1, AP4E1, APAF1, APBB1, APC, APH1A, APOBEC3B, APOBEC3D, APOBEC3F, APOBEC3G, APOBEC3H, APPL1, APRT, AQP3, AQR,
ARB2A, AREG, ARFGEF1, ARFGEF2, ARFGEF3, ARHGAP11A, ARHGAP32, ARHGAP45, ARHGAP5, ARHGEF11, ARHGEF12, ARHGEF16, ARHGEF26, ARID2, ARID3A, ARID4B, ARL10, ARL13B, ARL5B, ARNT, ARPC2, ARRB2, ASB7, ASCC3, ASH1L,
ASPH, ASPM, ASRGL1, ASTN2, ASXL2, ATAD2, ATAD2B, ATE1, ATF2, ATF3, ATF5, ATF7IP, ATG101, ATG13, ATG2B, ATL2, ATL3, ATM, ATP10D, ATP11A, ATP11B, ATP11C, ATP13A3, ATP2A2, ATP2A3,
ATP2B4, ATP5ME, ATP5MF, ATP6V0C, ATP6V1F, ATP7A, ATP7B, ATP9A, ATR, ATRN, ATRX, ATXN7, AURKAIP1, AXL, AZIN1, B3GNT7, B9D1, BABAM1, BABAM2, BACE1, BACH2, BAD, BAIAP2, BANF1, BANP,
BARD1, BAZ1A, BAZ2A, BAZ2B, BBC3, BBX, BCAM, BCL7B, BDNF, BDP1, BEX3, BHLHE40, BICD1, BICD2, BID, BIK, BIRC3, BIRC6, BIRC8, BIVM, BLTP1, BLTP3B, BMAL2, BMI1, BMP2K,
BMPR2, BNIP1, BOD1L1, BORCS8, BPTF, BRCA2, BRD10, BRD3, BRIP1, BROX, BRWD3, BST2, BTAF1, BTBD7, BTBD8, BTF3L4, BTRC, BZW1, C1QL1, C1QTNF6, CACFD1, CACNA2D1, CACNB3, CACNG8, CADM4,
CALB2, CALU, CAMSAP2, CANT1, CANX, CAPNS1, CARNMT1, CASP2, CASP8AP2, CBFA2T2, CBFB, CBL, CBR3, CCDC102A, CCDC117, CCDC12, CCDC120, CCDC18, CCDC186, CCDC24, CCDC51, CCDC68, CCDC88A, CCHCR1, CCNL2,
CCNT1, CCP110, CCSAP, CCSER1, CD109, CD63, CD83, CDC40, CDC42BPA, CDC7, CDH16, CDK12, CDK13, CDK17, CDK2AP2, CDK6, CDKL5, CDKN3, CDV3, CDYL2, CEBPB, CENPF, CEP126, CEP135, CEP152,
CEP170B, CEP290, CEP295, CEP350, CEP78, CEP97, CERS6, CFAP126, CFAP44, CFB, CFH, CGGBP1, CHCHD5, CHD2, CHD6, CHD8, CHD9, CHFR, CHM, CHML, CHMP2A, CHORDC1, CHTOP, CIAO2B, CIP2A,
CITED4, CKAP2, CKLF, CLASP1, CLASP2, CLCC1, CLCN3, CLCN5, CLDN3, CLDN4, CLDN9, CLINT1, CLMP, CLOCK, CLTB, CMTM3, CMTM4, CNOT1, CNOT6, CNTF, CNTNAP3, CNTNAP3B, CNTNAP3C, COA3, COL4A3,
COL4A4, COL5A2, COMMD3-BMI1, COMT, COQ8B, CORO1A, CPAP, CPD, CPLANE1, CPNE2, CPNE3, CPS1, CPT1A, CRACD, CREB1, CREB3L2, CREBZF, CRELD1, CRIP2, CRK, CRYBG3, CSF1, CSNK1A1, CSNK1G1, CSRNP1,
CSRNP3, CST6, CSTPP1, CTH, CUL5, CUTA, CYBRD1, CYP1B1, DAAM1, DALRD3, DAPK3, DBNDD1, DBNDD2, DCAF1, DCAF17, DCAF4, DCAF4L1, DCAF4L2, DCAF7, DCAF8, DCBLD2, DCP1A, DCTN3, DDAH2, DDI2,
DDIT3, DDX46, DDX54, DENND11, DENND2A, DENND2B, DENND2C, DENND4A, DENND4C, DGKE, DGKH, DGUOK, DHFR, DHFR2, DHPS, DHX33, DIAPH2, DIAPH3, DIP2A, DIP2B, DIS3, DIXDC1, DKK3, DLK2, DLX4,
DMAP1, DMBX1, DMKN, DMXL1, DMXL2, DNA2, DNAAF19, DNAAF3, DNAJB14, DNAJC10, DNAL4, DNHD1, DOCK4, DOCK5, DOCK7, DOCK9, DOHH, DOP1A, DPP3, DPP8, DPY19L3, DPY19L4, DROSHA, DSG2, DSP,
DST, DSTYK, DUSP10, DUSP14, DUSP4, DUSP7, DYNC2H1, DYNC2I2, DYNLL2, E2F7, ECHS1, ECT2, EDEM1, EDEM3, EDF1, EDNRA, EDRF1, EEA1, EFCAB14, EFNA1, EGFR, EHBP1, EHD1, EIF2AK2, EIF3B,
EIF4EBP2, ELAPOR2, ELF1, ELF3, ELK3, ELMOD2, ELOB, EML4, EML5, EMSY, ENAH, ENDOD1, ENO2, ENTPD4, ENTPD5, ENTPD7, EP300, EP400, EPG5, EPS8L2, ERC1, ERCC4, ERCC6, ERCC6L2, ERN1,
ERP29, ESPN, ETV3, ETV5, EVA1A, EVC, EXOC3L4, EXOC6B, EXOC8, EYA3, FAAP20, FAIM, FAM110A, FAM135A, FAM13A, FAM13B, FAM161A, FAM168A, FAM169A, FAM193A, FAM199X, FAM20A, FAM217B, FAM219A, FANCB,
FANCM, FAR1, FAT1, FAT4, FBLN2, FBXO2, FBXO21, FBXO44, FBXO45, FDX2, FDXR, FEM1B, FER, FERMT1, FGD4, FHIP1A, FHL2, FIGN, FIGNL1, FKBP14, FKBP2, FKBP8, FKTN, FLT3LG, FMC1,
FMC1-LUC7L2, FNBP1L, FNDC3A, FNDC3B, FNIP1, FNIP2, FOXN2, FOXN3, FOXO3, FRAS1, FRRS1, FRYL, FSD1, FSD1L, FUNDC2, FYB1, FZD3, G2E3, G3BP1, GAB1, GABARAP, GABBR1, GABPA, GABRE, GALNT1,
GALNT12, GAN, GAPVD1, GAS2L3, GCC2, GCLM, GDA, GHDC, GIGYF2, GJA1, GK5, GLI3, GLRX, GLUD1, GLUD2, GM2A, GMCL1, GMCL2, GMDS, GNAQ, GNL3L, GOLGA3, GOLGA4, GOLIM4, GON4L,
GPANK1, GPATCH11, GPATCH2L, GPD2, GPR107, GPR180, GPR63, GRAMD2B, GRB7, GREB1L, GSDMD, GSN, GSTCD, GSTT1, GTF2A1, GTPBP6, H1-10, HACD2, HACE1, HCFC1R1, HDAC4, HDAC9, HDGFL2, HEATR1, HEATR5A,
HEATR5B, HECTD1, HECTD4, HELZ, HERC1, HERC2, HERC3, HEXIM2, HINT2, HIPK1, HIPK2, HIPK3, HK2, HLTF, HMBOX1, HMGA2, HMGCL, HMGN3, HMGXB4, HNRNPC, HNRNPCL1, HNRNPCL2, HNRNPCL4, HNRNPH2, HOMER1,
HOOK3, HPCAL1, HPS3, HSD3B7, HSPA13, HSPA1A, HSPA1B, HSPA4L, HSPA8, HSPH1, HYCC1, HYCC2, IBTK, ICE1, ICE2, IFI27, IFI27L1, IFI27L2, IFI30, IFI35, IFT80, IKZF2, IL15, IL15RA, IL18BP,
IL1RAP, ILK, INAFM1, ING4, INHBA, INHBB, INPP4A, INSR, INTS12, INTS2, INTS6, INTS8, INVS, IPO5, IPO7, IPO8, IQGAP1, IRAK4, IREB2, IRF1, IRF7, IRS1, ISG20, ISOC2, ISYNA1,
ITGA1, ITGA6, ITGBL1, ITM2C, ITPA, ITPK1, ITPKC, ITPR1, ITPR3, ITPRIPL2, ITSN2, JARID2, JMJD1C, KAT5, KAT6A, KAT6B, KATNAL1, KBTBD11, KBTBD7, KCNAB2, KCNH3, KCNMA1, KCTD12, KDM7A, KIAA0586,
KIAA1549L, KIAA1671, KIAA1958, KICS2, KIDINS220, KIF14, KIF15, KIF16B, KIF1B, KIF20B, KIF21A, KIF21B, KIF27, KIF2A, KIF3B, KIF5B, KIRREL1, KITLG, KLC4, KLF12, KLF13, KLF5, KLHDC9, KLHL11, KLHL27,
KLHL29, KLHL9, KMT2C, KMT2E, KNL1, KPNA3, KPTN, KRIT1, KRT10, KRT19, KRT80, KTN1, LAGE3, LAMP2, LAMTOR1, LAMTOR4, LARP4, LATS1, LBR, LCA5, LCOR, LDLR, LEMD3, LEPR, LIFR,
LIG4, LIMD1, LIN52, LIN54, LIN9, LLGL2, LMAN1, LMBR1, LMBRD2, LMLN, LMTK2, LNPEP, LNPK, LNX2, LONRF3, LRBA, LRP6, LRRC37A, LRRC37A2, LRRC37A3, LRRC37B, LRRC42, LRRC58, LSM11, LTB,
LTN1, LUZP1, LVRN, LY6E, LY6K, LYRM7, LYST, MACF1, MAF1, MAFF, MAFG, MAGI3, MAML3, MAMLD1, MAN1A1, MAN1A2, MAN2A1, MANBAL, MANEA, MAP1B, MAP2K3, MAP3K2, MAP3K20, MAP3K7, MAP3K9,
MAP9, MAPK1, MAPK14, MARCKSL1, MAST4, MATN2, MAZ, MBNL2, MBNL3, MCM2, MCRIP1, MDH1, MDN1, MED1, MED13, MED13L, MED14, MED23, MEGF9, MET, METTL26, MFAP3, MFGE8, MGA, MIB1,
MIB2, MICAL2, MIDEAS, MIEF1, MIER3, MIGA1, MINDY2, MIS18BP1, MISP, MKI67, MKLN1, MLF2, MLH3, MLST8, MMP16, MMP19, MMS22L, MNMIP1, MOB1A, MOB1B, MOB2, MOGS, MOK, MON2, MOSPD2,
MPND, MRE11, MRFAP1, MRFAP1L1, MRPL11, MRPL14, MRPL27, MRPL28, MRPL33, MRPL52, MRPL54, MRPS12, MRTFB, MSI2, MSMP, MST1R, MT1X, MT2A, MTBP, MTCL2, MTF1, MTIF3, MTMR14, MTMR6, MTMR9,
MTR, MTX1, MVB12A, MVP, MX1, MX2, MYADM, MYCBP2, MYL6, MYL6B, MYLK, MYNN, MYO5A, MYO7A, MYO9A, MYPN, MYSM1, N4BP2, NAB1, NACAD, NALF2, NAV3, NBEAL1, NCBP1, NCEH1,
NCOA2, NCOA6, NCOR1, NDUFA11, NDUFA13, NDUFAF3, NDUFB11, NDUFB2, NDUFC1, NDUFS5, NECTIN3, NEDD4, NEIL2, NEK4, NEK7, NEMF, NEMP1, NENF, NEO1, NEU3, NF1, NFIB, NFKB2, NFKBIE, NFX1,
NFXL1, NFYA, NHLRC2, NHLRC3, NHS, NIN, NINJ1, NIPA1, NIPAL1, NIPBL, NKD1, NKTR, NOM1, NOP9, NOS1, NOTCH1, NR1D1, NR2C1, NR2C2, NR3C1, NR6A1, NRIP1, NSD1, NSD3, NT5E,
NUFIP2, NUP155, NUP205, NUP50, NUP58, NUP62CL, NUP98, NXN, NXPE3, OAS2, OBSCN, OBSL1, OLFML2B, ONECUT2, OSBPL3, OSBPL6, OSBPL8, OSMR, OTUD4, OTUD5, OTULIN, OVCA2, OXR1, P2RY1, P3H2,
P4HA1, PAF1, PAFAH1B3, PALM, PANK3, PASK, PAXBP1, PBRM1, PCBD1, PCLO, PCNX1, PCYOX1, PDCD6IP, PDE4D, PDE5A, PDGFB, PDLIM2, PDP2, PDS5A, PDS5B, PDZD2, PDZD8, PEAK1, PEF1, PER1,
PET100, PFDN6, PFKFB2, PGAP1, PGM3, PHACTR2, PHC3, PHF20, PHF20L1, PHF6, PHF8, PHIP, PHLDB2, PIGM, PIGN, PIK3C2A, PIK3CA, PIKFYVE, PIM3, PISD, PJA2, PKIA, PKN1, PKN2, PLA2G15,
PLA2G4A, PLAAT3, PLD3, PLEKHA1, PLEKHA8, PLEKHA8P1, PLEKHJ1, PLEKHM3, PM20D2, PMF1, PMF1-BGLAP, PMVK, PNPLA2, POFUT3, POLD4, POLE4, POLQ, POLR1A, POLR1B, POM121, POM121B, POM121C, POMK, POPDC1, PPARA,
PPARGC1B, PPFIA1, PPFIBP1, PPIF, PPIP5K1, PPIP5K2, PPM1L, PPP1R10, PPP1R12B, PPP1R9A, PPP2R1B, PPP4R2, PPP4R3B, PPP6R3, PQBP1, PRDM10, PREPL, PRKAA1, PRKAR1A, PRKAR1B, PRKAR2A, PRKAR2B, PRKCZ, PRKDC, PROS1,
PRP4K, PRPF38B, PRR13, PRRC2C, PRTG, PSD3, PSMB10, PSMB4, PSMB5, PSMB8, PSMB9, PSMD9, PSME1, PSME2, PTAR1, PTCH1, PTGS2, PTPN11, PTPN14, PTPRF, PTPRU, PUM1, PUM2, PURA, PURB,
PYM1, QSER1, QTRT2, R3HCC1L, RAB11FIP2, RAB13, RAB24, RAB26, RAB27B, RAB34, RAB3GAP2, RAD50, RAD51D, RAD54L2, RAG1, RAI14, RALGAPA1, RALGAPB, RALGPS2, RANBP2, RAP1GAP, RAP2A, RAPGEF6, RAPH1, RASA1,
RASA2, RASAL2, RASSF7, RASSF8, RB1, RBAK, RBBP5, RBL1, RBM12B, RBM15, RBM26, RBM33, RBM41, RC3H2, RCAN3, RCBTB1, RCOR1, RDX, RECQL, REEP2, REL, RELB, RELCH, RERE, RESF1,
REST, REV1, REV3L, RFC1, RFNG, RFX3, RFX7, RFXANK, RGP1, RHOBTB1, RHOD, RHOV, RIC1, RICTOR, RIMKLB, RIPK4, RND2, RNF145, RNF169, RNF213, RNF217, RNF24, RNF6, ROBO1, ROBO3,
ROCK1, ROCK2, ROGDI, ROPN1L, RPGRIP1L, RPL24, RPL28, RPL38, RPL39L, RPP21, RPS19, RPS27L, RPS29, RPS6KA3, RRM2B, RSF1, RTL8A, RTL8B, RTL8C, RTN2, RTN3, RUFY3, RYR2, S100A10, S100A3,
S100A4, S100A5, SACK1A, SACS, SAFB, SAMD10, SAMD8, SANBR, SARNP, SASS6, SATB2, SAXO6, SBF2, SBNO1, SCAF11, SCAI, SCARB2, SCD, SCEL, SCML2, SCRN2, SCYL2, SDE2, SDF2, SDHAF2,
SDSL, SEC16A, SEC23A, SEC24A, SEC24D, SECISBP2L, SELENOI, SEMA3B, SEMA4G, SEMA6B, SEMA7A, SERINC3, SERPINA1, SESTD1, SETD7, SF3B1, SFT2D2, SGMS2, SGO1, SGO2, SGPP2, SH3GLB2, SH3TC2, SHISA5, SHPRH,
SHTN1, SIKE1, SKIC3, SKIL, SLC10A3, SLC10A7, SLC11A2, SLC12A2, SLC16A7, SLC1A1, SLC25A1, SLC25A24, SLC25A25, SLC25A26, SLC25A39, SLC26A2, SLC26A6, SLC2A13, SLC30A4, SLC30A6, SLC33A1, SLC35A3, SLC35B4, SLC35D1, SLC35H1,
SLC36A1, SLC39A10, SLC44A1, SLC4A7, SLC50A1, SLC5A3, SLC68A1, SLC6A15, SLC6A6, SLC7A11, SLF1, SLF2, SLFN5, SLTM, SLX1A, SLX1B, SMAD5, SMARCAD1, SMARCB1, SMC5, SMCHD1, SMG1, SMIM19, SMN1, SMN2,
SMOC2, SMS, SNAPC2, SNF8, SNRNP35, SNRPB, SNRPN, SNURF, SNX13, SOCS4, SOCS5, SON, SOS1, SOX7, SPAG9, SPATA13, SPECC1L, SPG11, SPG21, SPTBN1, SREK1, SRGAP1, SRSF10, SRSF5, SRSF6,
SSBP4, SSH1, SSH2, ST3GAL1, STAP2, STARD10, STARD4, STIL, STK16, STK4, STMN3, STOX2, STRADA, STRIP1, STRIP2, STRN, STT3B, STX2, STX4, STXBP1, STXBP4, STXBP5, SUGP2, SULT1A1, SULT1A2,
SULT1A3, SULT1A4, SUPT20H, SUSD2, SWT1, SYDE2, SYNGR2, SYNM, SYNPO, SYT16, SZT2, TAB3, TACSTD2, TAF1, TAF1A, TAF1L, TAF2, TAF6, TANC1, TANC2, TAOK1, TARBP1, TARBP2, TASOR2, TBC1D31,
TBC1D32, TBC1D4, TBC1D5, TBCB, TBCEL, TCEAL3, TCEAL5, TCERG1, TCF12, TCP11L1, TENM3, TENT5B, TEP1, TET2, TGFBI, TGFBR3, TGOLN2, THAP4, THOC2, THSD4, THUMPD3, TIA1, TICAM1, TICAM2, TICRR,
TIMM17B, TIRAP, TJP1, TJP3, TK2, TLE2, TM2D2, TM7SF2, TMC7, TMED1, TMED7, TMED7-TICAM2, TMED8, TMEM131, TMEM132A, TMEM134, TMEM14B, TMEM14C, TMEM14DP, TMEM14EP, TMEM154, TMEM164, TMEM184C, TMEM205, TMEM219,
TMEM222, TMEM258, TMEM51, TMEM54, TMF1, TMOD2, TMPO, TMPRSS3, TMTC2, TMTC3, TMTC4, TNFAIP2, TNIP2, TNKS, TNKS2, TNNT1, TNPO1, TNRC18, TNRC6A, TNRC6B, TOPBP1, TP53I11, TP53INP1, TPM1, TPM2,
TPP2, TPR, TPRG1, TRAF4, TRAFD1, TRAM2, TRAPPC8, TRIM23, TRIM33, TRIM44, TRIM56, TRIP10, TRIP11, TRIP6, TRPC1, TRPM7, TRRAP, TSC1, TSEN34, TSPAN1, TSSC4, TSTD1, TTBK2, TTC14, TTC21B,
TTC28, TTF2, TTN, TTPAL, TUFT1, TULP4, TUT4, TUT7, UBA52, UBA6, UBASH3B, UBE4A, UBL5, UBL7, UBN2, UBR1, UBR2, UBR3, UBR4, UBR5, UBTD1, UBXN11, UBXN6, UBXN7, UCHL5,
UCP2, UEVLD, UFL1, UGGT1, UGGT2, UGT8, ULK2, UNC5B, UQCC2, UQCR10, URB1, USE1, USF3, USP1, USP15, USP24, USP28, USP34, USP37, USP49, USP53, USP6NL, USP9X, UTP20, UVSSA,
VASN, VCPIP1, VIRMA, VNN1, VPS13B, VPS13C, VPS13D, VPS50, VPS53, VWA1, VWA8, VWDE, WASF2, WASF3, WASHC4, WDFY2, WDFY3, WDHD1, WDR19, WDR27, WDR4, WDR7, WDR83, WHR1, WNK1,
WNT10A, WNT4, WRN, WWC2, XIAP, XPO4, XRCC2, XRN1, XYLB, YBX2, YBX3, YEATS2, YIPF1, YJU2, YY1AP1, ZBED4, ZBED6, ZBTB11, ZBTB22, ZBTB33, ZBTB34, ZBTB37, ZBTB38, ZBTB39, ZBTB41,
ZBTB43, ZBTB6, ZC3H12C, ZC3H13, ZC3H6, ZCCHC14, ZDBF2, ZDHHC20, ZFAND2B, ZFC3H1, ZFHX3, ZFX, ZFYVE16, ZFYVE19, ZGRF1, ZIC5, ZKSCAN1, ZKSCAN8, ZMAT3, ZMIZ1, ZMYM1, ZMYM4, ZMYND8, ZNF106, ZNF107,
ZNF117, ZNF142, ZNF189, ZNF208, ZNF219, ZNF221, ZNF236, ZNF266, ZNF268, ZNF275, ZNF280C, ZNF281, ZNF284, ZNF292, ZNF322, ZNF326, ZNF354B, ZNF354C, ZNF397, ZNF414, ZNF426, ZNF444, ZNF445, ZNF451, ZNF48,
ZNF484, ZNF490, ZNF507, ZNF516, ZNF551, ZNF561, ZNF562, ZNF580, ZNF595, ZNF605, ZNF609, ZNF618, ZNF623, ZNF638, ZNF670, ZNF704, ZNF708, ZNF716, ZNF718, ZNF726, ZNF728, ZNF729, ZNF732, ZNF780A, ZNF780B,
ZNF790, ZNF791, ZNF800, ZNF880, ZNF90, ZNF91, ZNF99, ZXDA, ZXDB, ZYG11B, ZYX
